Organism: Sus scrofa
Source: Gene Ontology annotations
Aspect: biological process
Further genes annotated only to more specific terms: 370
Evidence codes: IBA biological aspect of ancestor; IEA electronic annotation

Genes annotated directly (2):
- CRK (CRK proto-oncogene, adaptor protein): involved in, IBA; IEA
- CRKL (CRK like proto-oncogene, adaptor protein): involved in, IBA; IEA

Genes annotated directly: involved in, IEA (5):
AXL FARP1 FNTA LRP4 MUSK

Genes annotated directly: involved in, IBA (4):
CNKSR1, CNKSR2, CNKSR3, IPCEF1

GO term: enzyme-linked receptor protein signaling pathway
The series of molecular signals initiated by an extracellular ligand binding to a receptor on the surface of the target cell, where the receptor possesses catalytic activity or is closely associated with an enzyme such as a protein kinase, and ending with the regulation of a downstream cellular process, e.g. transcription.
Identifier: GO:0007167
Synonyms: enzyme linked receptor protein signaling pathway; enzyme linked receptor protein signalling pathway
Parent terms: is a cell surface receptor signaling pathway
Child terms with annotated genes: receptor guanylyl cyclase signaling pathway (8); cell surface receptor protein tyrosine kinase signaling pathway (265); cell surface receptor protein serine/threonine kinase signaling pathway (101); leukemia inhibitory factor signaling pathway (5)
